Disease: lymphadenitis
Species: Rattus norvegicus
Database: Rat Genome Database disease ontology annotations
Description: A lymph node disease that is characterized by an acute or chronic inflammation of one or more lymph nodes.
Identifier: DOID:1602
Synonyms: acute adenitis; acute lymphadenitis; Adenitides; Adenitis; chronic adenitis; chronic lymphadenitis
Parent terms: is a lymph node disease
Child terms with annotated genes: Kawasaki disease (32)
Evidence codes: ISO sequence orthology

Genes annotated directly (4):
- Kmt2a (lysine methyltransferase 2A): ISO from ClinVar
- Il12b (interleukin 12B): ISO from ClinVar PMID:25741868
- Gbp2 (guanylate binding protein 2): ISO from ClinVar
- Sting1 (stimulator of interferon response cGAMP interactor 1): disease progression, ISO PMID:27511736

Further genes annotated to more specific terms (32):
Tnf, Hmgb1, Vegfa, Timp1, Ager, Adipoq, Il1b, Nppb, Mbl2, Crp, Flt1, Clu, Cd40, Btnl2, Eln, Tlr4, Ccr2, Selp, Il4, Hspa1b, Cd40lg, Fcgr2a, Hspa1l, Il13, Mbl1,
Ccr5, Blk, Hspa1a, Itpkc, Mmp9, Il18, Hp
